protriptyline
Homo sapiens, DSigDB

Evidence: approved drug, PubChem bioassay activity

Targets (7):
- SLC6A2 (solute carrier family 6 member 2): Kd 0.0014 uM; IC50 0.0017 uM; IC50 0.0021 uM; Ki 0.0023 uM
- ADORA3 (adenosine A3 receptor): IC50 0.0011 uM
- DRD1 (dopamine receptor D1): Potency 11.2202 uM
- CYP2D6 (cytochrome P450 family 2 subfamily D member 6 (gene/pseudogene)): Potency 3.9811 uM; Potency 15.8489 uM
- THPO (thrombopoietin): Potency 10.0 uM
- MAPT (microtubule associated protein tau)
- NFKB1 (nuclear factor kappa B subunit 1): Potency 8.9125 uM
